Transcription factor: SIX5 (SIX homeobox 5)
Species: Homo sapiens
Database: ChEA3 tissue library, osteoblast
Content: genes co-expressed with the factor in samples of this tissue

Co-expressed genes (299):
AC234582.2, LDB1, CHKB-CPT1B, SLC26A6, CEBPB, EDNRB, CEBPD, ADGRA2, AVIL, PISD, FBLN1, SLC22A17, PTK2B, ITPKC, TBKBP1, NYNRIN, CLDN7, SOCS1, ZBTB16, RGCC, CSF1, POM121L3P, ADAM33, CRTC1, PIK3R1,
POM121L1P, ANO4, PLEKHA6, OBSL1, ACVRL1, C3, JAK3, ZFP36, ADM, STRA6, POM121L9P, COL27A1, ARHGEF25, GPR153, CCDC102A, PNMA8B, KCNIP2, TLE1, SYPL2, TWIST2, BCRP1, FBLN2, S1PR3, TNFSF13B, ALDH1A1,
DAB1, GRAMD1A, IRF2BPL, PCED1A, RAB3D, ZNF519P3, C1R, FBLN5, ATXN7L2, EPHB6, MAOA, CFAP126, BICRA, RASL11A, SOD3, SERINC2, ACSS1, GLDN, HEXD, DPT, SLC10A6, TRANK1, AC114755.3, IRS2, FOXF1,
ISL2, CAPN3, ADH1B, RPL36A-HNRNPH2, OAF, SIM1, METTL25B, C1RL, SNCAIP, TCIM, SALL1, GGT7, LMTK3, RP11-78F17.3, CIMAP1B, ROM1, APOD, TMEM79, BRINP2, OSR2, SECTM1, ADHFE1, CYP7B1, GRIA1, TNFAIP2,
RIPOR3, CEL, CFD, CYP19A1, IFITM2, SOX12, BTBD2, TDRD10, F10, HDAC7, PBX2, SBNO2, ACBD4, NIPAL4, CD1D, ADH1A, DLG4, MYPOP, PDZK1IP1, PGS1, MAP3K12, ARMC12, OBSCN, CLU, PLA2G6,
MASP1, POR, UCN, RANBP10, CRABP1, ZNF775, IRAK3, TMEM259, CBLN3, CLIC6, PRIMA1, BTN3A1, RASL12, C1QTNF1, SVEP1, SLC39A8, CD79B, XPC, FAM20C, OPRL1, RP11-44N12.4, SH2B1, CHST7, ADCY3, BHLHE22,
STAT5B, TYMP, TOB2, SPRY1, ARID3A, CLUHP1, CTD-2230M5.3, DEFB129, KRTAP13-6P, MED15P4, NDUFA5P8, RP11-715L17.1, RPL7AP12, TIMM17BP1, TRIM51DP, TMEM25, SERPING1, POU2AF3, WASH7P, HCG4P11, PER1, GRK5, MTA1, TNFRSF1A, SH3BP2,
ENGASE, SAFB2, LGALS9, SRPX, ZFTRAF1, HLA-H, MTMR9LP, CP, LINC02572, TTTY25P, FOXF2, RBPMS, CTF1, HSD17B1P1, SOD2, PRR5, OLFM4, SYNGAP1, CYP24A1, PNPLA2, SHOX2, SAA2-SAA4, SIN3B, MAU2, SFRP1,
SAA2, ZNF444, LPIN3, SRRM3, WNT2, TBX4, NISCH, TWIST1, POM121L7P, PLEKHH3, GJD3, RP1-4G17.5, OTULINL, CD7, ECE1, OR10Q1, ZBTB7A, TMT1A, CD248, MTATP6P13, THRA, COL7A1, RP11-162P23.2, RGL3, BCL6,
TSPOAP1, APCDD1, SNX19P2, RP11-1035H13.3, MARCHF10, KRT38, RP11-104C4.4, SLC2A10, TRIP10, FAM167B, CSPG4P5, PITX1, GPRC5B, OR7E4P, CPT1B, MEIS1, PRSS59P, RARRES2, S1PR2, RNF44, TMEM98, FRAS1, DKK1, C1S, BMP4,
LRRC24, CYBC1, BMF, CHRDL1, HSD11B1, GDPD5, MGAT1, RARRES1, CHRM2, TNFSF12, NR1H3, CNNM1, ZFP36L1, ADGRD1, TBX5, CFB, TNFSF14, GSTK1, STOM, SHC3, IFITM3, YPEL3, PCDH8P1, MAB21L1, TMUB2,
GAA, PTCH1, AEBP1, EIF4A2P3, PDK4, COL16A1, PPARG, CST3, ZFP36L2, C10orf105, GLUL, REXO1L2P, BBC3, YPEL4, PTK7, RASL11B, GBGT1, CHST2, RNF175, SAA1, PEX6, HCG4P3, PLD3, PODNL1
